Gene set: GOBP_MYOSIN_FILAMENT_ASSEMBLY
Species: Mus musculus
Database: MSigDB 2026.2.Mm, GO biological process
Description: myosin filament assembly
Exact source: GO:0031034

Members (5):
- Ttn (titin)
- Rap1gds1 (RAP1, GTP-GDP dissociation stimulator 1)
- Myh11 (myosin, heavy polypeptide 11, smooth muscle)
- Mybpc3 (myosin binding protein C, cardiac)
- Tcap (titin-cap)
